HIV - Human immunodeficiency virus infection_Peripheral blood mononuclear cell_GSE2171
Homo sapiens, Harmonizome dataset GEO Signatures of Differentially Expressed Genes for Diseases

Study: GSE2171
Link: http://www.ncbi.nlm.nih.gov/geo/query/acc.cgi?acc=GSE2171
Set type: disease perturbation
Association: gene-disease associations by differential expression of gene following disease perturbation
Measurement: gene expression by microarray

Increased expression (300):
RPL23A, NDUFC2, CAPN2, RPS27, MSL3, RPL6, CHFR, ACAD8, RPS15A, SLC25A3, NDUFAB1, VTI1B, RPL41, AGTR1, MXRA7, IFITM1, RAC1, PPP1CC, ARFGAP2, DRG1, PCF11, RMC1, SF3A3, DUS1L, AMMECR1,
PTPN2, RAB5IF, DDX18, DYRK2, PTTG1, USP16, ING3, OGA, CD8A, CLCN3, SCYL2, RPS19, SCAMP3, PITPNB, CD81, PXK, SLC33A1, FRAT1, CAMLG, CCL5, CSRP1, PSMB4, SYNCRIP, TRIM8, RFC4,
POLR2B, SLC5A6, RBBP6, ZNF133, ZNF236, TBK1, OPTN, CST7, CIB1, PNPLA6, SNRPD1, ITGB7, MT1H, MED13, PCNT, SMARCE1, ZMYND11, PYROXD1, EIF5, SEC63, ZNF706, GOSR1, RPS6KB2, CD3D, NIBAN1,
NDUFA9, FAU, PEBP1, MT1X, VPS16, ACP1, CD8B, MTF2, APBA3, CNOT7, RUNX3, RRAGC, DTYMK, PRDM8, UBE2L3, AP3S1, SEPHS1, CLK2, STAT4, KAT2B, TMED3, HACL2, TXNL4A, RPL17, RPS27L,
PPP6C, GET1, NUP54, MT2A, MACF1, KCMF1, UBP1, HDAC1, LSM3, IK, ATP6V0E2, FBXO7, CRBN, CABIN1, RNF139, CPSF6, DKC1, BATF, VPS33B, PUM1, GALC, HPS1, PPP3CB, HLA-A, POP7,
ALG5, KLF9, THRA, HSD17B10, TENT4A, HLX, PAQR4, AKAP8, ARPC5L, TMEM50A, SRRT, PPP2R5B, NAE1, SUGP2, MFNG, UBE2L6, GZMA, SKP1, SKAP1, MACROH2A2, CSDE1, FYN, DBI, ARFGEF2, EIF2AK1,
CLDN3, BECN1, TXN, DUSP3, C1QB, PDCD5, RAP2A, NUP153, PSMA2, KLF10, PSMD11, MZF1, MRPL49, UBE2E3, TCERG1, NDUFV2, RANBP9, LAMP5, PTGER2, DYRK1A, SRSF10, DNPEP, KIF5B, SYNGR1, PRP4K,
KLHDC2, BCAN, NBL1, TPSG1, UBE2D3, LBP, CD63, PPP2R5C, EIF4H, MRPL46, RPS26, CD160, GUK1, PHB1, MAP4K1, STUB1, ABCB8, LIPA, CDC25B, DIDO1, WSB2, PATZ1, PPP2R2B, HNRNPM, LRCH4,
PSMC2, RARS1, UNC119B, RASSF3, GMNN, KRAS, LAG3, TCTA, IRF9, CRTAM, IFNG, CD47, KLRD1, THOC1, CD2, PREP, CTRL, DMTF1, GGA1, GTF2A2, RASGRP1, TTF1, BMI1, BRPF1, CHST1,
NFE2L3, SAFB, CSNK1G2, GFI1, KIF15, RFC3, POU2F1, CTDSP2, PRKCQ, COPS8, KIN, COPS7A, ARIH2, KCNC1, ACAT1, TUFT1, REC8, GNLY, ACAA2, SIRT5, KCNQ2, CD99, GFUS, BAG5, LARP1,
SLC25A20, CYP19A1, MRPS7, CASP8, REPIN1, HMBS, CYP3A43, PIGQ, NDUFA1, RABIF, TAPBP, TNPO2, ELOA, ZDHHC13, KLRK1, UPF3A, PLA2R1, TNKS, PLAAT3, TXNL1, BCAT2, EBAG9, HABP2, ZNF195, PSMD12,
GTF3A, FASTKD4, FHL2, RPP38, SLC38A1, TRIM27, PEX11A, ZWINT, USP7, GCLC, GATD3, CMAHP, FKBP11, TYMS, SIGLEC1, PPP1CA, NGRN, SMC4, HOXD1, FRG1, TRAIP, PARP11, H2AX, SRI, SLC6A11

Decreased expression (300):
HSPD1, RPL32, BASP1, GLUL, ARF4, HSPH1, RPLP1, NDEL1, VPS41, SLA, DNAJB1, PPP3CA, BAG3, SPAG7, ACTN1, HSP90AA1, NDRG1, ICAM2, HSPE1, AP3S2, DNAJA1, GNAI3, IVNS1ABP, FTH1, IL18RAP,
ZFP36L1, HSPA6, CD40, C5AR1, HLA-F, PLAUR, SDCBP, MAPK7, IMMT, HIF1A, HSPA1B, BACH1, CYTIP, IL1R2, HMOX1, HSPB1, RPS12, TRIM26, TCF12, CORO1C, PGM1, IRF8, IFNGR2, PPP1R11, RPS29,
LAIR1, RHOQ, IL16, AHCYL1, CTSB, CCNH, CCR1, OSM, RPL9, RPS4X, NKRF, CALCOCO2, PARVB, RPS10, THEMIS2, TIMP1, RPS3A, IL4R, PICALM, VNN3P, TCL1A, MPHOSPH6, LDLR, BANF1, PDE4A,
RPL7A, SS18, CD300C, ATXN10, INPP5D, HPCAL1, IGSF1, KLF2, VNN2, ARHGEF5, OR1F1, NFATC1, GLA, PNP, TSEN34, UPP1, RARA, RYBP, FXYD5, SLAMF1, PFKFB3, STK17A, FPR1, SLC2A3, SINHCAF,
RPL27, KMO, FOSL2, CD93, ATP2A2, SNAI1, KIF24, GDI1, LIMK2, SLC16A6, SEC22B, H1-2, SNAPC1, RAB27A, OSBP2, ZNF324, KPNA6, HAX1, TSPAN13, BTG1, DUSP10, MLX, GADD45B, ITGA5, ABHD2,
NXT1, CSH2, IGHMBP2, CDKN1B, YWHAH, SRSF3, GSTO1, EDAR, DEFB1, MAFB, EZR, FZD5, PRDX6, RPL37A, HK2, PPT1, DNAJA2, DCK, ABCA3, CD28, AQP3, TRH, SLC7A8, LAMTOR5, RHOB,
SRPK1, DDX56, PDE3B, GOLPH3, ST6GALNAC2, NSD3, PRB3, PDE2A, CEBPD, CD55, PACSIN2, INSIG1, EIF2B3, GPR183, FHL1, RPS13, HAGH, PTP4A1, PSD4, JUND, PTGS1, CLN5, SLC12A7, ELSPBP1, PRPF18,
IKBKG, CREM, KLRB1, PBX1, HSD17B4, AHSA1, PSG7, NOTCH3, MORF4L2, AARS1, PER1, POMT2, SIRT2, MPPED1, SLC3A2, TPM4, ZNF205, CXCR4, SIGLEC7, POLR2E, AKAP7, CYP2D6, ERCC1, CD74, ATF3,
SLC12A6, SELL, PLA2G7, ID1, ARFGAP3, NDUFB1, PRKAR1A, TREM1, MGAT1, S100A11, SCNN1G, MEF2D, TGFBR2, GGT1, ACTR1A, PDHA1, MCOLN1, VCL, SUPT6H, GNL3, FUT5, KCNJ15, H3-3B, SIRT3, HBEGF,
IER3, POLR3K, BCL2L11, RAB6B, PIPOX, RPS21, ALCAM, ATG7, HSP90AB1, ACVR1, APBB3, NEDD9, RNF7, DDX42, RASGRP2, RPL31, GSK3A, PTGES3, TRIM38, C4BPA, ETF1, GAA, TNFAIP8, SMAD7, RRN3,
LRRFIP1, ACYP2, NFIL3, DYNLT3, MYL7, STOML1, AMELX, SLC16A3, HPD, PRCP, P2RY2, CCNK, ATP6V0A1, MITF, CDC45, ARHGDIG, ATP2B1, ADAMTS7, CGA, ALOX5, IRF2, DAZ3, ACLY, BEX3, PILRA,
AZIN1, ID3, PDK3, APOA2, ST6GAL1, HIVEP2, CCT4, SIRPA, TARDBP, RBP4, PCDHGB5, VDR, CD83, ERF, LYZL6, RIDA, SEMA3F, PPIF, DNAAF11, CCL17, REG1CP, VAPA, MYH9, FCGR2A, H2BC21
